ILOPROST
Homo sapiens, Probes & Drugs

Targets (8):
- PTGFR (prostaglandin F receptor): agonist; biochemical pActivity 6.2
- PTGER1 (prostaglandin E receptor 1): agonist, partial agonist; biochemical pActivity 6.8
- PTGER3 (prostaglandin E receptor 3): agonist; biochemical pActivity 6.96
- PTGIR (prostaglandin I2 receptor): agonist; biochemical pActivity 7.75
- PTGER4 (prostaglandin E receptor 4): agonist; biochemical pActivity 6.4
- PTGDR (prostaglandin D2 receptor): agonist; biochemical pActivity 6.3
- PTGER2 (prostaglandin E receptor 2): agonist; biochemical pActivity 5.7
- TBXA2R (thromboxane A2 receptor): agonist; biochemical pActivity 5.2
